Organism: Rattus norvegicus
Source: Alliance of Genome Resources disease annotations
Evidence codes: IEA electronic annotation

Associated genes (2):
- Cyld-ps1 (CYLD lysine 63 deubiquitinase, pseudogene 1): implicated via orthology, IEA based on CYLD (Hsa)
- Cyld (CYLD lysine 63 deubiquitinase): implicated via orthology, IEA based on CYLD (Hsa)

Disease: multiple familial trichoepithelioma 1
A facial dermatosis that has material basis in heterozygous mutation in the CYLD gene on chromosome 16q12.
Identifier: DOID:0061187
Synonyms: Brooke-Fordyce trichoepitheliomas; EAC; epithelioma adenoides cysticum of Brooke; hereditary multiple benign cystic epithelioma; MFT1
Parent terms: is a autosomal dominant disease; is a facial dermatosis
